Organism: Nakaseomyces glabratus CBS 138
Source: Gene Ontology annotations
Aspect: molecular function
Evidence codes: IEA electronic annotation

Genes annotated directly: enables, IEA (15):
- ADP1 (putative ATP-dependent permease ADP1)
- ATM1
- AUS1
- CAGL0A01133g
- CAGL0E03355g
- CAGL0E03982g
- MDL1 (ATP-binding cassette permease MDL1)
- PDR12
- PXA1
- PXA2
- ROA1
- STE6
- YBT1 (YBT1)
- YCF1
- YOR1

Further genes annotated to more specific terms (3):
- PDH1 (putative 2-methylcitrate dehydratase)
- CDR1
- SNQ2

GO term: ABC-type transporter activity
Primary active transporter characterized by two nucleotide-binding domains and two transmembrane domains. Uses the energy generated from ATP hydrolysis to drive the transport of a substance across a membrane.
Identifier: GO:0140359
Synonyms: ABC transporter; ABC-type efflux permease activity; ABC-type efflux porter activity; ABC-type transmembrane transporter activity; ABC-type uptake permease activity; ATP binding cassette transporter
Parent terms: is a ATPase-coupled transmembrane transporter activity
Child terms with annotated genes: ABC-type xenobiotic transporter activity (3); ABC-type oligopeptide transporter activity (1); ABC-type sterol transporter activity (1); ABC-type phytochelatin transporter activity (1)
